# hypoxanthine phosphoribosyltransferase activity

Organism: Arabidopsis thaliana
Source: Gene Ontology annotations
Aspect: molecular function
Evidence codes: IBA biological aspect of ancestor; IDA direct assay; IEA electronic annotation

Catalysis of the reaction: IMP + diphosphate = hypoxanthine + 5-phospho-alpha-D-ribose 1-diphosphate.

Genes annotated directly (1):
- HGPT (Hypoxanthine-guanine phosphoribosyltransferase): enables, IDA PMID:17635220; IEA; IBA

Identifier: GO:0004422
Parent terms: is a purine phosphoribosyltransferase activity
